# hemi-methylated DNA-binding

Organism: Macaca mulatta
Source: Gene Ontology annotations
Aspect: molecular function
Evidence codes: IEA electronic annotation

Binding to double-stranded hemi-methylated DNA at replication foci (one strand methylated, while the other strand is unmethylated). Methylation of cytosine or adenine in DNA is an important mechanism for establishing stable heritable epigenetic marks.

Genes annotated directly: enables, IEA (4):
CDCA7, EGR1, UHRF1, WT1

Identifier: GO:0044729
Synonyms: double-stranded hemi-methylated DNA binding
Parent terms: is a double-stranded DNA binding
